# NCI-H345

Organism: Homo sapiens
Source: Harmonizome dataset COSMIC Cell Line Gene CNV Profiles
Set type: cell line
Association: gene-cell line associations by copy number variation of gene across cell lines
Measurement: copy number variation by microarray

Small cell lung cancer cell line. (BRENDA Tissue and Enzyme Source Ontology, BTO_0003019)

High copy number (429):
PFN1P2, IQGAP3, SEMA4A, PAQR6, SMG5, BGLAP, SSR2, GON4L, MEF2D, MSTO1, TSACC, VHLL, KHDC4, DAP3, ASH1L, YY1AP1, PMF1-BGLAP, ARHGEF2, SLC25A44, RUSC1, RXFP4, MSTO2P, MIR555, MEX3A, SYT11,
RAB25, GLMP, CCT3, TMEM79, UBQLN4, PMF1, ASH1L-AS1, POU5F1P4, SCARNA4, RIT1, LAMTOR2, LMNA, MIR92B, TRIM46, FDPS, DPM3, GBA1, EFNA1, PKLR, MIR9-1HG, EFNA3, KRTCAP2, CLK2, ZNF565, MIR9-1,
ADAM15, ENTREP3, MTX1, LINC00623, LOC100134317, HCN3, SCAMP3, MUC1, SLC50A1, LINC00869, ZNF146, RUSC1-AS1, EFNA4, THBS3, RHBG, DCST1, DCST2, ZNF566, ZNF569, PBXIP1, LOC644189, SEC22B, MIR4258, LINC00665, LOC100505666,
PMVK, ZFP82, LOC728752, ZNF260, PDE4DIP, ZNF793, ZNF571, FLAD1, ZNF571-AS1, ZBTB7B, LENEP, LOC653513, ZFP14, SHC1, ZNF570, CKS1B, ZNF527, PYGO2, ZNF540, LRP3, WDR88, FAAP24, NOTCH2NLA, GARRE1, ZNF792,
GPATCH1, ZFP30, DPF1, SLC7A10, GPI, RHPN2, LSM14A, PDCD2L, SCGB1B2P, WTIP, UBA2, CHST8, KCTD15, LOC400685, ZNF30, ZNF302, ZNF599, SCGB2B2, NBPF14, PPIAL4D, LINC00904, SCGB2B3P, PPIAL4A, ZNF181, CEP89,
FCGR1A, TXNIP, LOC100505835, ZNF507, TDRD12, LOC400684, SLC7A9, ZNF781, RGS9BP, CEBPG, CEBPA, LINC00906, ADAR, CHRNB2, UBE2Q1, NBPF9, PEPD, SHE, DPY19L3, CEBPA-DT, H2BC18, ANKRD27, PDCD5, HJV, MIR5087,
KCNN3, H3C13, CD160, CRCT1, LIX1L, NUDT17, NUDT19, GJA8, GJA5, IL6R, PDZK1, ANKRD35, RNF115, ITGA10, POLR3C, GNRHR2, GPHRB, PIAS3, RBM8A, PEX11B, LCE5A, CRNN, IFNL1, UQCRFS1, LCE3A,
LCE3E, LCE6A, POLR3GL, ATP8B2, AQP10, S100A11, S100A10, NBPF8, ANKRD34A, GPHRA, FLG2, FLG, LRFN1, HAX1, LCE1F, SPRR1A, SPRR1B, HYDIN2, TCHH, LINGO4, ZNF780A, ZNF780B, CELF3, BCL9, CFAP141,
TDRKH, RIIAD1, TPM3, LCE1A, LCE4A, MRPL9, RPTN, SPRR3, LOC100132111, LCE3D, SNX27, ACP6, LINC03103, C2CD4D, MIR190B, LCE1B, LCE1C, SPRR2D, TCHHL1, OAZ3, FMO5, GMFG, IVL, KPRP, CHD1L,
THEM4, RORC, LCE2A, LCE2D, THEM5, LOC728989, KPLCE, UBAP2L, SMCP, NBPF10, LCE2C, NBPF12, LTAP1, LCE2B, SPRR2C, DYRK1B, SPRR2B, INTS3, SUPT5H, PAF1, TSHZ3, RAB13, HRNR, GATAD2B, SPRR4,
LEUTX, LORICRIN, SELENOV, SAMD4B, ZFP36, LINC00624, H2AC21, PLEKHG2, CRTC2, MED29, JTB, LGALS13, MTMR11, SLC39A1, NBPF13P, RPS16, TIMM50, BOLA1, H2AC20, H2BC21, EID2, DLL3, ZNF546, SPRR2E, EID2B,
SF3B4, MIR4530, LELP1, SV2A, OTUD7B, DENND4B, SPRR2G, SLC27A3, FBL, RPS27, FCGBP, CREB3L4, PRR9, PSMC4, NUP210L, PRKAB2, SPRR2F, LOC100129935, S100A14, S100A12, SNAPIN, CLC, ILF2, SNORA58, CHTOP,
PGLYRP4, S100A2, S100A13, S100A4, S100A5, S100A7A, S100A8, S100A9, LGALS17A, SPRR2A, PGLYRP3, S100A7, LGALS14, S100A3, S100A1, S100A6, S100A16, LGALS16, S100A7P3, NPR1, ZNF536, PLEKHO1, APH1A, VPS45, POP4,
PLEKHF1, MIR554, TUFT1, ANP32E, C1orf54, CGN, CA14, TIPE2, TNFAIP8L2-SCNM1, SCNM1, C19orf12, LYSMD1, PRPF3, RFX5, SELENBP1, MRPS21, CERS2, C1orf56, SETDB1, VSTM2B, PSMD4, PSMB4, MLLT11, LOC284395, TMOD4,
GABPB2, PI4KB, SEMA6C, VPS72, ZNF687, PIP5K1A, POGZ, CDC42SE1, URI1, PRUNE1, ANXA9, MINDY1, BNIPL, CCNE1, RPRD2, ARNT, ECM1, CTSS, CTSK, FALEC, HORMAD1, ENSA, GOLPH3L, TARS2, ADAMTSL4,
MIR4257, MCL1, PPP2CB, TEX15, PURG, WRN, GSR, UBXN8, SMIM18, GTF2E2, RBPMS, NRG1, ZNF585B, ZNF585A, ZNF345, ZNF829, ZNF790, ZNF383, ZNF850, LOC284412, GBA1LP, ZNF790-AS1, ZNF420, ZNF568, ZNF461,
ZNF567, ZNF875, ZNF529, ZNF382, FCGR1CP, NBPF15, PPIAL4E, WDR87, ZNF573, SIPA1L3, LOC100631378, ZNF607, PPIAL4F, TDRD10, LOC644554, LOC388692, LOC645166, LCE1E, LCE1D, H4C14, H2AC19, H2BC20P, H3C14, IGHG1, IGHE,
IGHD, ADAM6, FAM30A, LINC00226

Low copy number (9):
TBC1D1 UGT2B28 SHLD2P1 USP17L2 USP17L7 LPAR6 ZNF737 ZNF826P LOC284344
